Disease: autosomal recessive spinocerebellar ataxia 25
Species: Homo sapiens
Database: Alliance of Genome Resources disease annotations
Description: An autosomal recessive cerebellar ataxia that has material basis in homozygous mutation in the ATG5 gene on chromosome 6q21.
Identifier: DOID:0080259
Synonyms: SCAR25
Parent terms: is a autosomal recessive cerebellar ataxia
Evidence codes: IAGP association of genotype and phenotype; IEA electronic annotation

Associated genes (1):
- ATG5 (autophagy related 5): implicated via orthology, IEA based on ATG5 (Sce) | implicated, IAGP
